Organism: Sus scrofa
Source: Gene Ontology annotations
Aspect: biological process
Evidence codes: IBA biological aspect of ancestor; IEA electronic annotation; ISS sequence or structural similarity

Genes annotated directly (4):
- SLF2 (SMC5-SMC6 complex localization factor 2): involved in, IBA; IEA
- MDC1 (mediator of DNA damage checkpoint 1): involved in, IEA; ISS
- HTATSF1 (HIV-1 Tat specific factor 1): involved in, IBA; IEA
- SLF1 (SMC5-SMC6 complex localization factor 1): involved in, IBA; IEA

Genes annotated directly: involved in, IEA (6):
H2AX RHNO1 RPA1 TOPBP1 TP53BP1 SIRT6

GO term: protein localization to site of double-strand break
Any process in which a protein is transported to, or maintained at, a region of a chromosome at which a DNA double-strand break has occurred.
Identifier: GO:1990166
Synonyms: protein localisation to site of double-strand break; protein localization to double-strand break site; protein localization to site of DSB
Parent terms: is a protein localization to chromosome
